Organism: Homo sapiens
Source: miEAA, NPInter mature

microRNAs (83):
hsa-miR-195-3p hsa-miR-520b-3p hsa-miR-520e-3p hsa-miR-3065-3p hsa-miR-3183 hsa-miR-302b-3p hsa-miR-543 hsa-miR-6838-5p hsa-miR-15a-3p hsa-miR-374a-3p hsa-miR-1257 hsa-miR-520a-3p hsa-miR-26a-2-3p hsa-miR-590-3p hsa-miR-497-3p hsa-miR-500a-3p hsa-miR-16-1-3p hsa-miR-761 hsa-miR-30b-3p hsa-miR-520d-3p hsa-miR-544a hsa-miR-373-3p hsa-miR-579-3p hsa-miR-142-3p hsa-miR-212-3p
hsa-miR-141-3p hsa-miR-15b-3p hsa-miR-2116-3p hsa-miR-4291 hsa-miR-655-3p hsa-miR-595 hsa-miR-622 hsa-miR-643 hsa-miR-132-3p hsa-miR-4276 hsa-miR-3182 hsa-miR-616-3p hsa-miR-429 hsa-miR-335-3p hsa-miR-10b-3p hsa-miR-569 hsa-miR-200c-3p hsa-miR-302f hsa-miR-1305 hsa-miR-4310 hsa-miR-205-3p hsa-miR-106b-3p hsa-miR-509-3p hsa-miR-200b-3p hsa-miR-520c-3p
hsa-miR-607 hsa-miR-638 hsa-miR-648 hsa-miR-424-3p hsa-miR-514a-3p hsa-miR-4307 hsa-miR-1283 hsa-miR-449c-3p hsa-miR-922 hsa-miR-21-3p hsa-miR-143-3p hsa-miR-300 hsa-miR-93-3p hsa-miR-223-3p hsa-miR-519d-3p hsa-miR-647 hsa-miR-489-3p hsa-miR-181c-3p hsa-miR-558 hsa-miR-524-3p hsa-miR-1267 hsa-miR-381-3p hsa-miR-3149 hsa-miR-495-3p hsa-miR-188-3p
hsa-miR-369-3p hsa-miR-3679-3p hsa-miR-374b-3p hsa-miR-196b-3p hsa-miR-214-3p hsa-miR-147a hsa-miR-526b-3p hsa-miR-548c-3p

microRNA set: ANKRD40
